# PMC3166557__F2

Organism: Homo sapiens
Source: Harmonizome dataset PFOCR Pathway Figure Associations 2023
Set type: pathway

Planar Cell Polarity Pathway - Coordinating morphogenetic cell behaviors with embryonic polarity (Pathway Figure Optical Character Recognition, )

Genes (10):
- APC (APC regulator of Wnt signaling pathway)
- CPLANE2 (ciliogenesis and planar polarity effector complex subunit 2)
- DAAM1 (dishevelled associated activator of morphogenesis 1)
- PTK7 (protein tyrosine kinase 7 (inactive))
- RACK1 (receptor for activated C kinase 1)
- ROR2 (ROR family WNT receptor 2)
- SEPTIN2 (septin 2)
- VANGL2 (VANGL planar cell polarity protein 2)
- WNT1 (Wnt family member 1)
- WNT11 (Wnt family member 11)

Study: PMC3166557
Link: https://pfocr.wikipathways.org/figures/PMC3166557__F2.html
